Gene set: protophloem
Species: Homo sapiens
Database: Harmonizome dataset TISSUES Text-mining Tissue Protein Expression Evidence Scores
Description: The first-formed phloem that develops from procambium, consists of narrow thin-walled cells capable of a limited amount of stretching, and is usually associated with a region of rapid growth. (BRENDA Tissue and Enzyme Source Ontology, BTO_0000310)
Set type: tissue
Association: protein-tissue associations from automated text-mining of biomedical literature
Measurement: association by text-mining

Genes (281):
LRP5 SELENBP1 RAB1A CDKN2A MMD SKAP2 SRY CTSD GUSB PPCS UGP2 ASNS FCN3 DNAH8 PPP1R14A GLUL IDH2 IDH1 ATP8A1 CPM PPA1 KRT6A MDH2 MDH1 TRIM25
DBI MAPK6 PANX3 MGAM STPG1 PFKM TST CIRBP GLUD1 SLC25A1 GLRX SLC26A2 CAD DCTN2 STK16 PCK2 EIF5A PCK1 TREH TXN SLC5A4 CALM3 CALM2 CALM1 PKP1
GLDC KLHL27 PKLR PKP2 TERF1 FAU KRT75 PGK1 WDR53 DSC2 LSM4 PFN4 TAP1 ME2 ME1 DSG2 PGAM2 PFN2 SERPINB1 PFN1 CDK5R1 FBP1 FOXL2 DSC3 ASL
RNASE1 PGAM1 ME3 ACP3 EPGN BPGM ATP12A ATP4A ECD SLC6A16 SLC10A3 SLC71A2 PROS1 SLC6A9 HSPD1 GAPDH SECISBP2 SLC6A5 POLR3GL PKM RAPGEF5 HK1 SLC6A18 LIM2 MYB
SLC6A17 SLC6A12 POLN SLC6A13 UGDH ATN1 CYP20A1 BZW1 CTU2 GNA12 OPRPN IGSF9 RPL9 SLC6A14 TECR TRIM37 DICER1 SOD2 LOX MACF1 APLF PHLPP1 GLUD2 AGO1 UBE2D4
SLC6A20 SDSL PIGP SLC2A5 UBE2E1 UBE2T SLC6A15 EIF5A2 NEDD8 UBE2E3 ASB2 SLC6A11 NPEPPS ATP11A CLEC2A BRD1 SLC6A8 ACAT2 CTRL PTBP1 SLC6A1 MAP2K4 SLC35A2 ZBTB17 PLAC8
UBE2G2 RFK UBE2L3 UGT8 CTSA DNTT CALR TPI1 SLC6A19 GOT1L1 SUGP1 TRPC4AP RDH11 INTU CASK DSG1 GSX1 DNA2 UBE2A SLC15A4 TAL1 TFAP2A UBE2I RPS3 DSG3
MNX1 KHK LYST ISYNA1 EEF2 FDPS UBE2C NASP YJU2B DNAJB6 HMGA1 DTYMK CALB2 JUP RNASET2 RPL22 RB1 GPI SNN NR0B1 HMX1 NALF2 INVS CWC15 DSP
SLC6A7 DHPS CNGB1 ENO1 BFSP2 SDF4 HSPA4 HOXC6 SLC6A6 COL18A1 RBM10 UBE2N SLC6A3 RNF31 PTOV1 AADAT HMGCS1 ATAD2 GSS IRX2-DT UBE2D2 HMGCS2 MMP11 SORD PMP2
PPIG ERF TUB NR1D1 RGMB UROS MBNL1 CASR GBE1 POLL G6PC1 HOPX FBLL1 ETFA NPTX2 COMT HSPA8 GSTA3 MT3 GSTA2 GSTA4 GSTA1 ZHX2 SDS PGLYRP1
KYAT1 ACAT1 HVCN1 ACO1 PLS1 TGFB3 CA8 SMAD4 A4GALT MECOM NOG PYGB PYGL PYGM ACSL1 CTSB KLF10 ACOX1 WNT10A POR WAPL RNASEH2A DAND5 HPD KLK11
CS ADH5 EXT1 CTSL RGN GALP
